Set: Arthritis
Species: Homo sapiens
Database: Harmonizome dataset DisGeNET Gene-Disease Associations
Description: Arthritis (from Greek arthro-, joint + -itis, inflammation; plural: arthritides) is a form of joint disorder that involves inflammation of one or more joints. (Experimental Factor Ontology, EFO_0005856)
Link: https://www.disgenet.org/browser/0/1/0/C0558384
Set type: disease
Association: gene-disease associations curated from genetic association studies
Measurement: genetic association by data aggregation from genome-wide association and other genetic association studies

Genes (1412):
JAZF1, S1PR3, FKBP1B, HJV, PLTP, ASF1A, IL12B, ACADM, ITGB2, CTSB, PARD3, CHI3L2, TGFBR1, CUX2, TLR3, MBL2, GCLC, IL17C, IRF5, UCMA, ZNF197, RIPK3, SERPINA1, CLEC12A, FRZB,
TREM1, PDE4B, PSMD12, SLC22A11, NOD1, TNXB, EGLN1, VIM, ENPEP, LTB, MMP17, TMEM60, ACVR2A, GZMA, NPNT, WDR1, TBX3, HIP1, FCGR3A, CCDC134, NELL1, SLN, HMGN2, AMELX, TRPV1,
UBASH3A, FN1, RELB, IL1R2, GADD45GIP1, CXCL13, NLRP3, MAP2K6, P2RX2, SLC16A10, CAMK4, HIRA, IK, CSF1, FGF1, MTHFR, ANK1, POLG2, PLG, PLCL2, AGR2, C1orf141, TP63, CDC25B, ERAL1,
PTH, CD38, SPESP1, GTF3C2, TNFRSF25, TRIM38, CD14, BMP4, MLXIPL, EREG, EID1, ABCC9, IL6R, PAEP, MICA, ATP7B, TCF3, KAT5, PPIL2, NCF2, PSTPIP1, NFKB1, PRTN3, MARK1, TNFSF4,
ADAR, TRIM3, KLRC4-KLRK1, AIMP2, RIPK2, CALM2, IGF1, MRGPRX4, CD55, NEDD9, SMG1, CDKN2C, ABCG5, NRXN2, NOX3, P2RY2, MOK, RPSA, ENTPD1, PRKCB, ALX4, CNTN5, HTRA1, WASF1, C7,
IFNB1, MYDGF, FIP1L1, WNT5B, CLEC7A, IL4R, LST1, SERPINE1, FKBP7, GPT, WASF2, GLS, SFRP4, H3C2, ABCA1, NRG4, IMPACT, ADORA2A, MAPK6, F2RL1, DRD2, DEK, DUSP7, CCL22, CYBB,
SLC25A16, IGH, CALM3, NOTCH2, SYT1, SCN10A, HPGDS, CHP1, GRAP2, S100A1, VIPR2, MC4R, GABBR1, FCRL4, TIA1, PAX2, PTTG1, RHCE, FAS, STAB2, MLXIP, SPHK2, HSPD1, IL1R1, CXCR6,
SFRP1, KLRK1, TRIM21, PSTPIP2, ACKR2, KRIT1, INHBE, IRGM, IL17RD, PLA2G4A, CDC42EP1, IFNG, HRH4, ITGA2, PLA2G1B, FOSB, IL1A, HLA-E, MASP1, AP5B1, WDFY3, MPP1, SLC17A1, RETN, SIGLEC7,
NRBP1, CD300A, ROM1, RASGRP1, LGR4, P2RX3, LRRC8A, UFD1, SPR, GJA1, CHRM3, AXL, CR2, BCL2, KEAP1, ATG5, COL1A2, TIMP1, S100A7, CRP, EPHB2, PPARD, CFB, PPARGC1B, PRSS55,
FHL1, LEMD3, IGF1R, IL24, ELMO1, CDKN1A, PLEKHO1, CD226, NOS3, TMED7, A2M, ADRA1A, TAB3, KRTAP5-9, PON1, IGFBP5, ARHGEF2, SPZ1, TRIM8, FKBP2, C1QTNF3, P2RX6, SOD1, NLRC4, CRYAB,
HMOX1, KIF5A, NTSR1, ADA, TAT, MMP13, ARVCF, SKIC2, P4HB, P2RX5, CX3CL1, NOX1, FBXL19, AOC2, CD86, ANGPT2, PHEX, SOST, MCHR1, IL13, CSF3R, IL2RB, FPR2, MAP3K7, ENAM,
BLNK, C4A, RREB1, TNFRSF1A, SLC22A4, GPER1, ELANE, TLR7, RNASEH2A, ABCG8, CRK, ROCK1, DLAT, H2AC18, OSCAR, SPATA31H1, HYAL2, MYH14, LOX, MAPK14, TNFSF15, ZNF513, HLA-C, BMAL1, TM7SF2,
WAS, AQP4, IL21, SLC52A1, IFNL1, FKBP9, RTL1, PDLIM5, JAM3, RNASEH2B, POMC, RNF19A, FOXM1, LYPD8, MKI67, EBNA1BP2, KIR3DL1, LCE3C, TPPP2, DCXR, PPIL4, WNT3A, RBM45, LGR6, SFRP2,
TNFAIP6, PHB2, NKTR, F2R, CUX1, IDO2, RABEPK, ABCC11, SAA1, MCAM, PPBP, IFT172, CDKN2A, DNER, MAP2K3, TBCA, MLKL, NFAT5, ROPN1L, TNFRSF4, GH1, DKK1, NHS, PRKAB1, CD83,
TRIM54, H2AC1, THBS1, CYP1A1, EDN1, BCL2A1, SIGLEC9, NOC2L, SMOX, CXCL1, PRMT3, CDK9, AKT1, BCAS3, CYTL1, SDC4, F3, IL17RA, TNFRSF11B, UBE2D3, PDE1C, PTGS1, CAMKMT, NFKBIA, P2RY1,
SLC4A1AP, APOB, SETMAR, GCG, RUNX2, ZNF512, TRAF6, MEPE, FCGR2B, VEGFA, IGFBP3, NDEL1, REV3L, GPR55, HLA-A, AFF3, NALCN, ATRAID, SH2D3A, TGM2, H2AC20, EFNB2, PRDX1, TAP2, COL1A1,
NRAS, H2AC19, POLH, DPP4, TEK, SLC4A1, DNASE1, YAP1, DNAJB1, FGG, IRF1, ADIPOQ, PPM1G, COMMD1, CXCL2, CHI3L1, ISG20, FAM53A, LCN2, NOS1, CXCR2, FKBP10, PROS1, CTSC, SEC14L2,
FSTL1, CXCL5, SLC5A6, CASP10, CD80, LTB4R2, CAPG, MOG, ALDH1A2, PDLIM7, ZNF518B, SLC17A4, KRTCAP3, IFI27, SMUG1, PCCB, PTPRJ, ABCG1, FCN1, MMP14, LIFR, SQSTM1, TLR2, ATN1, SFTPD,
PADI4, PKM, IFNA13, FCGR1A, TRAF5, PLD1, CD68, KIR2DS2, CRH, ATP1A4, CA9, CCL8, MT-CO2, ADI1, BBC3, MARCO, ITGAM, JMJD1C, CPT2, IL6ST, EDNRA, SLC52A2, PLAG1, CTSS, TSC22D3,
TSPO, EMD, CPOX, NT5E, DHODH, CNTN1, IL1RN, EGLN3, PTX3, HCLS1, TAP1, LCE3B, VPS51, FBXO22, TNP1, CYP27A1, ANKRD6, CD28, RHOA, MME, TXNDC5, VCAM1, PRRT2, PAPPA, IFI16,
TRAF1, STAT1, PPARG, FHL2, LIF, TNFSF14, CYP2C8, TLR8, ACAN, KLRC4, GPR101, GRK2, ALB, ZBTB38, GPR42, IVNS1ABP, C1QTNF6, SLC2A4, C5AR1, BDKRB2, PCCA, ACR, XYLT2, IL23A, CDA,
PRLR, MSI1, CD27, CTLA4, PPARA, CXCR4, PF4, CISH, COL2A1, GDF5, CNTRL, P2RX1, AHR, TNFAIP3, H1-2, WDHD1, CTHRC1, NCR2, FCGR2A, CD40LG, RPL23A, GPN1, GPR151, RASGRP2, MACIR,
BDNF, LRP6, SPAAR, SPP1, TNFRSF14, IL15, SIRT1, GLI3, HGD, CBLIF, MMP2, CD79B, UBL4A, IFNLR1, NXPH4, IFNAR1, SLC5A2, CIITA, EBI3, SLC2A1, GRN, CCR2, F2RL2, CD4, EEF1E1,
TBL2, TREX1, PSMB4, CDCP1, CYP2E1, BAG6, MYOM2, HPRT1, GABPA, LRPPRC, IL6, OPRM1, NFATC1, EHD2, HSD11B2, PIGQ, SOD2, MUC3B, VSIG4, PIP, PTHLH, SSTR4, FBXO32, SEMA4D, PLA2G6,
MAP2K7, NIPAL1, FSCN1, ASIC3, KIR2DL5A, MERTK, ARRB2, CCR7, CARD14, TAGAP, POU5F1, NR3C1, TIPE2, ARMH1, FLNB, IL12RB1, CCR6, NFE2L2, TYK2, ZFP36, CPB1, AIM2, NIF3L1, SNX17, AGT,
MECP2, ANP32B, PDZK1, FCGR3B, SOCS3, VIL1, CRYGD, GP1BB, TLR9, MAP4K2, LYZ, SPRY2, ACE, NAMPT, EGFR, ANGPT1, SLC22A7, UBE2I, HSPA14, RORA, SLC17A2, MUC3A, APOE, STAT6, TET1,
IFNA1, MAPK9, ACSL5, PLA2G10, RPS2, HGF, COX8A, IL7R, CYP2B6, CRIP3, CCL28, RHOBTB2, CD79A, ORAI1, FADS2, BTK, MOS, ABCG2, PSMD9, PTPRD, CCL21, ARHGEF5, FOS, MPV17, TMEM147,
BMI1, GHSR, ABCF1, HOXD13, WNK1, PIK3R3, CCL17, CDAN1, RAC1, TIMP4, DCTN3, CTNNB1, TBP, GLB1, FOSL2, ADAMTS7, AREG, JAK2, HLA-DMA, SH3KBP1, SLC16A4, KHSRP, SKP2, ASAH1, LAIR1,
AGA, TIMP2, TNFRSF6B, RHOD, PPP1R10, SAA2, UNC13D, UCP3, ERAP2, ILDR2, ARRB1, IL33R, SOCS1, PRKCA, FUT1, MRPL33, KIR2DL5B, JAM2, GPI, CYP27B1, FGFR2, HLF, RCAN3, ZMYM6, DNMT1,
CYSLTR1, PLB1, SUMF2, SLC16A3, SCGN, ZSCAN31, MVK, BAZ1B, MUC22, SFTPA2, MAPK1, TRPC5, HRAS, CFI, CMC1, FGFR1, MRPS18B, LOC105371045, SLC22A5, PRG4, LEP, MMP8, AGER, CFH, IL10RA,
ENPP2, IL25, VIP, CRLF2, FSTL4, RARRES2, MYC, NR4A2, LCE3A, PIEZO1, RUNX3, FAP, CCL2, ERAP1, CD19, ST3GAL5, ARG2, TLR5, ADAMTS4, MDK, ADORA1, NCOA5, BMP6, ROS1, RAG1,
CHPT1, CXCR3, IL27, FGA, PPP3CA, MAZ, CDC42, STEAP4, PFKFB3, ASS1, SLC5A12, H2AC6, HSD11B1, IL37, TXN, HLA-B, NRP1, CALM1, DVL2, ITGBL1, MAP3K11, PPIL3, SEMA4A, SPRR2A, IL23R,
BATF, ITGAX, ZNF7, IL17A, BCL7B, PSMB9, TAL1, DECR1, WNT5A, TMED7-TICAM2, RPS19, PPM1A, NCR3, UGCG, TAC1, BMP2, R3HDM2, CCHCR1, ACP3, B2M, FRK, KITLG, NUDT17, BMS1, FKBP5,
KLKB1, LPAR1, KDR, THBD, CASP8, GEM, MLX, SUCNR1, LTB4R, C6, TNFRSF10A, GYS1, MMP10, RAG2, H2BC4, JAK1, FASLG, ADAMTS5, SOD3, IL2RA, IDO1, MRGPRX3, AGBL2, CYP24A1, CD69,
TNFRSF9, SLC60A2, ZAP70, ADA2, SH2B3, MSTN, HLA-F, SYK, GPATCH2, RAB27B, PTH1R, CGA, SLC13A3, MIB1, IL22, C4B, TUBGCP2, IL9R, PTGER4, ANGPTL4, ATF3, KIF3A, ITGAL, NOS2, PROC,
MFAP1, COPA, SEC24C, GDF11, CCN2, MALT1, MMP12, ITGA1, LAMTOR1, TNFSF13B, OXER1, PRKD1, FKBP3, GAS6, ART1, CCN6, ALDH2, SLC12A9, VWF, CCL7, MPO, HSP90AA1, PRL, CD36, ZGLP1,
HSPA4, TNFRSF1B, KCNQ1, ADAMTS9, KLK3, GSK3B, MUC17, LAG3, BAIAP2, CNR2, CP, CARMIL1, SCLY, WIPF1, HLA-G, MAFK, ACAD8, C1R, CYP11B2, OVOL1, PRDX5, JAG1, TSLP, SLC22A1, ETFA,
SATB2, RORC, PIK3CA, RIPK1, IL1B, OLR1, FGFR3, ADAMTS3, PDCD5, ATP4A, PYCARD, GP6, PRKAA2, CLEC5A, MICB, PRKCH, GSTK1, OSM, PPIL1, FNDC4, INSR, SMAD2, PDPN, ASIP, NOTCH1,
CAT, NFKBIL1, HNF4G, PIK3CB, MRAP, IL19, CLTC, OR2AG1, SELL, SLCO2A1, ASPA, TRAF3IP2, H2BC1, RDX, PADI6, DMP1, GATA3, PIR, IL10, NRGN, KLF4, MEFV, CXCL9, SPHK1, CPB2,
FCER1G, A1BG, DCTN4, BSG, GRP, TGFB1, CCRL2, HPX, TNC, TIMP3, MMP1, ADAMTS12, CSF1R, USO1, POU2AF1, TFR2, CD74, STAT3, AR, HLA-DMB, POLDIP2, GJB2, CLEC2A, GADD45B, CCR10,
IFIH1, MAP3K5, AQP1, P2RX4, POLR3C, CHID1, ABCB1, TRB, SH3BP2, C3, NPPA, COMP, AOC3, UCP2, SLURP1, GRK3, FOXP3, CNTN2, SIRT6, HLA-DRB1, PTEN, SYVN1, WIF1, PITPNM1, HLA-DPB1,
CXCL12, ABCC8, MMP3, PLAU, NLRP12, TIE1, CCND1, BRAF, IL11, INSL6, GUSB, CTSK, RBFOX1, LPAR3, CRISP2, TLR1, TNFSF13, PPIA, MS4A1, CORT, FGF2, TIMELESS, MSC, RELA, CD209,
PYGM, CLEC4E, UBE2Q2, PTGS2, QRICH2, YY1, IL9, TBK1, CFL1, IL7, CUL4B, SOAT1, PADI2, NR1I2, ACP5, BRS3, GLA, TRA, LRG1, CD274, S1PR1, HOXD10, SHLD2, CYP21A2, PLAT,
TH, IL3, CNN2, IKBKB, TXNIP, ANG, GLP1R, SLC22A12, ACLY, CCL3, TNFRSF12A, ICOSLG, RNF115, ACKR3, TRAF2, HAS1, SRGN, CD24, PSMD7, IL33, WDR26, RARB, TYMS, MAPK8, FCGRT,
GFER, TNFSF10, COL4A2, CTSL, CABIN1, NXF1, GORASP1, ELOVL6, YWHAZ, RALBP1, RHBDF2, NLRP1, SFMBT1, GPBAR1, PCBD2, PKD2, SLC40A1, LGALS1, GLRA3, CALCR, HK1, HLA-DRB4, SLC11A1, HSPA1L, TLR4,
HEMK1, IL18, TTN, CD160, GJA8, MUC5AC, LGALS9, ACACA, EHMT1, IL21R, CEBPB, CXCL10, HNF1B, CYP2C19, CD46, IL32, H4C2, H4C3, ZNF816, PGM1, ALOX15, UQCRFS1, STAT4, CD22, TBX5,
CAMP, BANK1, HAVCR1, GPSM3, SRR, JUNB, ADGRE5, APOA1, PTPN11, PSIP1, PDCD1, NR2C2, TNF, ITGAE, HLA-DRB3, IL12A, PIK3CD, DNASE2, CNR1, PRDX6, PSORS1C1, CXCR5, AHSA1, GJB6, S100A8,
ACTB, TBX1, HNF1A, CD59, SMAD7, FLT3LG, TRAP, IL20, BTG3, UBAC2, HNF4A, GCKR, MUC1, CCR1, LHFPL3, TNFRSF11A, IRAK1, EGR1, CLNK, AATF, ICOS, ERG, PIK3CG, PTPN22, SIRT2,
HFE, IL2, ALOX5, TWIST1, H1-6, LTA, EGLN2, TP53, CSF3, TNIP1, FOXO3, PAH, IL34, CMKLR1, KLRC2, GCH1, REL, SAMHD1, C5, COMT, ETS1, FAAH, KRT20, MT-CO1, ADRA2B,
DNMT3B, CSF2, LILRB2, PSAT1, HP, CALR, ACKR1, CPT1A, IL17D, FLG, KIR3DL2, TRIM46, ENPP1, TGFB2, S100A9, HLA-DQB1, RNF168, CALCA, NLRC3, SERPINF1, FZD4, KIR2DL1, CNIH2, NR0B2, DDR1,
CFTR, HOXC6, ADAM10, ENO1, IQGAP1, TNFSF11, NR4A1, CD44, ASPM, PLA2G2A, DCTN5, PTGES, MTOR, C5AR2, VDR, LANCL1, IL17B, KLRB1, FOLH1, PRKCD, AGBL3, LGALS3, LRBA, CADM3, GLI2,
CDH11, ACSL1, FKBP1A, NPEPPS, KIR2DL2, HLA-DQA1, ARG1, S100B, CAV1, FOSL1, H2AC4, BRD4, SEMA6A, PECAM1, DHFR, LIMK1, NCF1, PROCR, OCRL, LACC1, CCR5, ATXN2, PRKAG2, MACROD1, A1CF,
IL17F, MAP4K1, TYRO3, RGS1, APRT, IL38, LBR, IGLL1, SLCO6A1, CTNNA3, BCKDHA, RNPC3, LPAR2, NFIL3, MIF, C1QA, MMP15, FAT1, BABAM2, PSMB8, CYP2D6, ESR1, MTX1, TPST1, KNG1,
EGF, MAGI1, CXCL16, PRKAA1, HLA-DOA, EIF2AK1, RFC2, P2RX7, MRGPRX1, CXCR1, PGF, CCN1, PIK3R1, ZNRD2, NGF, NOD2, TRPA1, CARD8, DCTN6, ADAM17, CASP1, SERPINA4, RNASEH2C, S100A12, SLC16A9,
TRPV2, FOXO1, HSPA5, PANX1, ESR2, TICAM2, CXCL6, ICAM1, KRT7, LGALS3BP, ADAM11, ACSL4, BECN1, COL4A1, MRC1, ESRRB, GSN, JUND, GPRC6A, SLC2A9, SLC17A3, RPL23, ANKH, JUN, MDM4,
RPS4X, KIR2DS1, SIRPA, PPP1R1A, HIF1A, CD40, PTK2B, HMGB1, FOXO4, DYNC1H1, KLF2, ORC4, PPIL6, CD248, ODC1, SH3BP4, INHBC, CXCL8, COX5A, PHC1, GOLGA4, ADGRE2, SH2D3C, DES, TF,
PDE4A, CCL5, APC, COL18A1, HPGD, SLC22A2, IL4, DNASE1L3, FKBP4, BTLA, MMP9, MPL
